Organism: Drosophila melanogaster
Source: TFLink, small-scale evidence

Targets (1):
- eve (even skipped): DNase I footprinting,electrophoretic mobility shift assay,inferred by curator [ORegAnno,REDfly]; PMID 20965965, 11783990, 26578589, 10375513

Transcription factor: zfh1 (Zn finger homeodomain 1)
